Gene set: regulation of mitotic cell cycle
Species: Homo sapiens
Database: Harmonizome dataset GO Biological Process Annotations 2025
Description: Any process that modulates the rate or extent of progress through the mitotic cell cycle. (Gene Ontology, GO_0007346)
Link: http://amigo.geneontology.org/amigo/term/GO:0007346
Set type: biological process
Association: gene-biological process associations from curated gene annotations
Measurement: association by literature curation

Genes (125):
- CDK5RAP3 (CDK5 regulatory subunit associated protein 3)
- SCRIB (scribble planar cell polarity protein)
- ANAPC15 (anaphase promoting complex subunit 15)
- CCDC8 (coiled-coil domain containing 8 subunit of 3M complex)
- NHERF1 (NHERF family PDZ scaffold protein 1)
- HECA (HECA ribonucleoprotein granule regulator)
- CUL7 (cullin 7)
- NEK9 (NIMA related kinase 9)
- ASAH2 (N-acylsphingosine amidohydrolase 2)
- ANAPC5 (anaphase promoting complex subunit 5)
- ANAPC2 (anaphase promoting complex subunit 2)
- TTLL12 (tubulin tyrosine ligase like 12)
- SDCBP (syndecan binding protein)
- LGMN (legumain)
- INTS13 (integrator complex subunit 13)
- TRIM35 (tripartite motif containing 35)
- BRINP2 (BMP/retinoic acid inducible neural specific 2)
- IL10 (interleukin 10)
- PLK1 (polo like kinase 1)
- MAD2L1 (mitotic arrest deficient 2 like 1)
- CCNB1 (cyclin B1)
- FOXA1 (forkhead box A1)
- CDC25B (cell division cycle 25B)
- RCC1 (regulator of chromosome condensation 1)
- CDC16 (cell division cycle 16)
- DLGAP5 (DLG associated protein 5)
- PKN2 (protein kinase N2)
- DDB1 (damage specific DNA binding protein 1)
- CDC26 (cell division cycle 26)
- RB1 (RB transcriptional corepressor 1)
- ASNS (asparagine synthetase (glutamine-hydrolyzing))
- CUL9 (cullin 9)
- PRKCA (protein kinase C alpha)
- FBXO5 (F-box protein 5)
- CDC25C (cell division cycle 25C)
- SMOC2 (SPARC related modular calcium binding 2)
- RNF40 (ring finger protein 40)
- FZR1 (fizzy and cell division cycle 20 related 1)
- EIF4EBP1 (eukaryotic translation initiation factor 4E binding protein 1)
- YWHAE (tyrosine 3-monooxygenase/tryptophan 5-monooxygenase activation protein epsilon)
- PTPN3 (protein tyrosine phosphatase non-receptor type 3)
- MAEA (macrophage erythroblast attacher, E3 ubiquitin ligase)
- UBD (ubiquitin like modifier D)
- TMEM8B (transmembrane protein 8B)
- ANAPC7 (anaphase promoting complex subunit 7)
- NEK7 (NIMA related kinase 7)
- XPC (XPC complex subunit, DNA damage recognition and repair factor)
- PRMT5 (protein arginine methyltransferase 5)
- HNRNPU (heterogeneous nuclear ribonucleoprotein U)
- NKX3-1 (NK3 homeobox 1)
- USP2 (ubiquitin specific peptidase 2)
- BRINP1 (BMP/retinoic acid inducible neural specific 1)
- CDKN1C (cyclin dependent kinase inhibitor 1C)
- TAL1 (TAL bHLH transcription factor 1, erythroid differentiation factor)
- PDZD2 (PDZ domain containing 2)
- OBSL1 (obscurin like cytoskeletal adaptor 1)
- MASTL (microtubule associated serine/threonine kinase like)
- SIRT1 (sirtuin 1)
- CDCA2 (cell division cycle associated 2)
- CKS2 (CDC28 protein kinase regulatory subunit 2)
- PDXP (pyridoxal phosphatase)
- RNF20 (ring finger protein 20)
- L3MBTL1 (L3MBTL histone methyl-lysine binding protein 1)
- DAPK3 (death associated protein kinase 3)
- DYNLT3 (dynein light chain Tctex-type 3)
- CDC27 (cell division cycle 27)
- ANAPC1 (anaphase promoting complex subunit 1)
- KIF20B (kinesin family member 20B)
- APP (amyloid beta precursor protein)
- EIF4E (eukaryotic translation initiation factor 4E)
- CCDC57 (coiled-coil domain containing 57)
- TFAP4 (transcription factor AP-4)
- ANAPC11 (anaphase promoting complex subunit 11)
- NEK11 (NIMA related kinase 11)
- PKMYT1 (protein kinase, membrane associated tyrosine/threonine 1)
- RPRM (reprimo, TP53 dependent G2 arrest mediator homolog)
- DUSP3 (dual specificity phosphatase 3)
- MCIDAS (multiciliate differentiation and DNA synthesis associated cell cycle protein)
- RPS6KB1 (ribosomal protein S6 kinase B1)
- GAS1 (growth arrest specific 1)
- MDM2 (MDM2 proto-oncogene)
- CAV2 (caveolin 2)
- BTG3 (BTG anti-proliferation factor 3)
- ANAPC13 (anaphase promoting complex subunit 13)
- CDKN1B (cyclin dependent kinase inhibitor 1B)
- FBXO43 (F-box protein 43)
- FOXC1 (forkhead box C1)
- CKS1B (CDC28 protein kinase regulatory subunit 1B)
- SPHK1 (sphingosine kinase 1)
- CDK9 (cyclin dependent kinase 9)
- PTGES2 (prostaglandin E synthase 2)
- GMNN (geminin DNA replication inhibitor)
- CDK2 (cyclin dependent kinase 2)
- ANAPC10 (anaphase promoting complex subunit 10)
- ERCC3 (ERCC excision repair 3, TFIIH core complex helicase subunit)
- TTC28 (tetratricopeptide repeat domain 28)
- BIRC5 (baculoviral IAP repeat containing 5)
- NEK6 (NIMA related kinase 6)
- ANAPC16 (anaphase promoting complex subunit 16)
- MEIS2 (Meis homeobox 2)
- MKI67 (marker of proliferation Ki-67)
- PIM2 (Pim-2 proto-oncogene, serine/threonine kinase)
- BRINP3 (BMP/retinoic acid inducible neural specific 3)
- PML (PML nuclear body scaffold)
- ZNF268 (zinc finger protein 268)
- HSF1 (heat shock transcription factor 1)
- AURKA (aurora kinase A)
- ANAPC4 (anaphase promoting complex subunit 4)
- BORA (BORA aurora kinase A activator)
- LONP1 (lon peptidase 1, mitochondrial)
- LOC102724428 (salt inducible kinase 1B (putative))
- CDC20 (cell division cycle 20)
- ANGEL2 (angel homolog 2)
- IQGAP1 (IQ motif containing GTPase activating protein 1)
- AFAP1L2 (actin filament associated protein 1 like 2)
- USP22 (ubiquitin specific peptidase 22)
- TTL (tubulin tyrosine ligase)
- PIM3 (Pim-3 proto-oncogene, serine/threonine kinase)
- CYLD (CYLD lysine 63 deubiquitinase)
- TP73 (tumor protein p73)
- CDC23 (cell division cycle 23)
- NEK2 (NIMA related kinase 2)
- ERCC2 (ERCC excision repair 2, TFIIH core complex helicase subunit)
- BRD7 (bromodomain containing 7)
- THAP1 (THAP domain containing 1)
